PMC3968145-pone.0093388.s007.xls-down-regulated genes-Unnamed 2
Homo sapiens, Enrichr library Rummagene signatures

Study: PMC3968145
Set type: gene sets mined from supplementary tables of open-access papers
Resource: https://rummagene.com/

Labelled down (440):
ATP6V1F, CTSO, MRPL3, LDLR, MCM6, COX6A1, H2BC11, H2AC20, SESN1, POLR2H, WDR36, ID3, CD247, PRPF40A, H2AC19, FBL, NDUFA6, RFC2, RNGTT, ATP6V1E1, TRAM1, HSD17B12, WEE1, TAF4B, PCCB,
EIF2AK1, PI4K2A, UGDH, EIF2S1, ITGB7, CHMP1B, RPS25, RPS3A, H4C6, ALYREF, VIPR1, HPGD, PSME3, BPNT2, GSTP1, CHMP4B, E2F5, BCAP31, NAT10, RPS5, GTF2H1, SRP54, GNPDA2, UBE2D2, PYGB,
CDC34, POP4, SQLE, PNPO, EIF3CL, MSMO1, OAT, DCTN6, EIF1AX, RPL39, CHMP4BP1, HADHA, CDC14B, SLC17A5, SNRPD1, CETN2, EIF3I, H6PD, CNDP2, SMC1A, HAT1, SEH1L, POLR1E, SMC3, PPP1CC,
SPCS1, RPS27, AP2M1, ACOT1, UBE2L5, LSM3, NMD3, UQCRH, FUCA1, BUD31, HDDC3, PPP3CC, EIF3G, RPL12, SCD, NT5E, HDAC2, CYCS, COQ5, NUP155, ATP5PB, UBE2Z, RPL11, UTP14A, MRPL34,
EEA1, VPS4A, TIGAR, PCNA, TFDP2, PRKCSH, RALA, PTDSS1, FADS2, UTP4, GFUS, MAPK8, PARP1, RPS17, PSMD13, HADHB, NUP43, CRTC3, SNRPB, RRM1, TICAM2, RPS12, MRPL17, LGMN, POLR2I,
ACLY, UBE2Q1, NDUFC2, PDIA3, POLE2, TP53, SKP2, APEX1, PDIA4, NDUFB5, TAF7, BDH2, NDUFA9, FBP1, EIF3F, S1PR1, ACOT2, GANAB, PIGU, MAPK9, RUVBL1, SRP72, NDUFB11, SRSF8, PSMC4,
DAD1, UBE3A, FBXO4, CSTF1, MALT1, POLD3, H2BC5, S1PR5, MSH2, GOT2, NAA38, TRIM32, CLNS1A, SDHB, UTP6, PSMA2, H4C5, TAF12, ITK, NAE1, TXNDC12, PLD4, LAPTM4B, CCR7, INPP5B,
ADK, FUT8, NDUFC2-KCTD14, RAB11A, CDK4, IL7R, SEC11C, RPL29, GPX1, UBE2Q2, UBE2G1, UQCRHL, SESN3, EPRS1, PRKAR2A, EIF1B, COX11, SDHC, EIF2S3, PDE6D, NNT, ORC5, CTSD, POLR2E, XAB2,
RFC3, UBE2L3, DPM1, AK5, HLA-DOA, PPP2CB, H4C4, UBE2K, PPIL1, H2AC4, UQCR10, YWHAE, IL10RA, RCHY1, RBX1, CMAS, NEDD4, SPN, GTF2B, SPCS2, PRPF19, DHRS3, CD9, CDC14C, PKIA,
ACO2, MCCC2, IL6ST, TPI1, POLR2K, MLLT3, GGA2, GNG7, H2AC21, IMPDH2, ST6GAL1, CHMP6, FXR2, DNAJA2, UTP14C, CDC5L, ANAPC13, DDB1, PTK2, CD3D, ANAPC7, H4C11, CD82, H4C2, EIF2S3B,
CAPN1, SNRPD3, ORC3, UBA2, CD79A, PSMA6, RFK, UPF1, LMAN2, DFFA, AKR1B1, NDUFA8, COX6B1, CCR4, MPHOSPH10, PRPS1, AQP3, MPI, DCK, NOP58, KDSR, EIF1AY, RPL7, CPSF2, RPP14,
PDE7A, ADO, MDH1, XBP1, TSG101, DCTD, JUN, AGA, SENP2, PSMD8, CREB3, STRAP, EDEM2, GPAA1, GPI, PSMD4, H2BC13, LDHB, RAB5B, POLR1B, ATP5MC1, CD5, CCNG1, CUL5, SRP68,
CDKN1B, H2AC18, VPS25, RPL27A, VTA1, HACD2, LSG1, DCTPP1, ZMAT2, CCND2, ARFGAP3, H2AC8, PPP1R15A, PPA1, EIF2AK3, SKP1, H4C1, EIF3E, BLNK, MAN1C1, PRUNE1, GSPT1, EIF4A3, PLCG1, LDLRAP1,
ETS1, PIGY, SF3B6, CD72, PAICS, PIP5K1A, H4C14, P4HB, ATP5F1C, SEC23B, MRPL24, GRB2, APPL1, SUMO3, ATP6V1A, ATP6AP1, NDUFA12, RIOK1, PTGER2, PRKACB, MINPP1, TRA2B, H4C16, APP, MCM5,
SBDS, MRPS11, CD79B, H4C13, COX5B, H4C12, PAX5, SF3B5, RPL23, NCK2, FLT3LG, NOG, H4C9, RPS29, PSMD12, PLRG1, FCER2, NDUFA2, ATF1, ADSL, ATIC, GPX4, IDH3G, GMPS, PPP2CA,
CTSH, RNF7, LAPTM4A, MS4A1, BID, SUCLG2, LMAN1, WWP1, SEC62, RPS19, AHCYL1, MTHFD2, POLR2B, SHMT2, ODC1, SNRNP27, IFT57, RSL24D1, TGDS, AGPS, RPS6KA1, SRM, SLC25A5, MNAT1, FAU,
ALDOC, ITPKC, H4C15, CHMP7, RPL24, RPL34, CD3E, MRPS21, PPP2R5E, DDX23, GTF2A2, WDR43, EIF3C, SYF2, HSPB1, GNA11, IKBKE, H4C3, AKT3, LCK, MAN1A2, ACVR2A, MGAT2, POLR2C, DNAJC10,
ITGA6, RPS28, SLC2A1, IDH2, SNRPA, MCM4, TFAM, H4C8, COX8A, PSMB6, SNRPB2, RPL9, FADD, GTF2F1, TBPL1
